Organism: Homo sapiens
Source: DSigDB
Evidence: approved drug, PubChem bioassay activity

Targets (3):
- OPRD1 (opioid receptor delta 1): Ki 0.012 uM
- OPRK1 (opioid receptor kappa 1): Ki 0.1 uM
- OPRM1 (opioid receptor mu 1): Ki 0.00047 uM; IC50 0.0017 uM

Compound: Alvimopan
